microRNA set: Ptprb
Species: Mus musculus
Database: miEAA, miRTarBase mature

microRNAs (8):
- mmu-miR-1306-5p
- mmu-miR-186-5p
- mmu-miR-327
- mmu-miR-466d-5p
- mmu-miR-466i-5p
- mmu-miR-466k
- mmu-miR-466l-5p
- mmu-miR-709
